Organism: Homo sapiens
Source: Enrichr library Rare Diseases AutoRIF ARCHS4 Predictions
Set type: genes associated with a disease
Resource: https://amp.pharm.mssm.edu/geneshot/

Genes (200):
ABCA2, ACSL6, ADAM11, ADGRB2, AGAP2, AK5, APBB1, APLP1, ARHGEF4, ARNT2, ASPNAT, ATP1A3, ATP1B2, ATP2B2, ATP2B3, ATP6V0A1, B3GAT1, BRSK1, BRSK2, BSN, CA11, CABP1, CADM2, CADM3, CALM1,
CALM3, CALY, CAMK2A, CAMK2B, CAMK2N1, CAMKK2, CASKIN1, CCK, CDK5R2, CEND1, CHD5, CHN1, CHRM1, CLIP3, CLSTN3, CNTNAP1, CPLX1, CPLX2, CPNE6, CREG2, DDN, DIRAS1, DIRAS2, DLG4, DLGAP1,
DNAJC6, DNM1, DOCK3, ENO2, EPB41L1, FAIM2, FAM131B, FAM163B, FBXL16, GABBR1, GABBR2, GABRA1, GABRD, GALNT17, GAS7, GDI1, GNAO1, GPRC5B, GRIN1, GRIN2A, GRIN2C, HAPLN4, HCN2, HPCA, HPCAL4,
IDS, IQSEC3, JPH3, JPH4, KCNA1, KCNA2, KCNC1, KCNC2, KCNH3, KCNJ4, KCNJ9, KCNQ2, KCNS1, KCNT1, KIAA0513, KIF1A, KIF3C, KIF5A, KNDC1, LGI3, LMTK3, LYNX1, MAP1A, MAPK8IP1, MAPK8IP2,
MAPRE3, MAPT, MAST1, MBP, MCF2L, MTURN, NAPB, NCDN, NCS1, NDRG2, NDRG4, NFASC, NGEF, NPTX1, NPTXR, NRGN, NRXN2, NYAP1, OLFM1, PACSIN1, PAQR6, PCDHGC5, PDZD4, PEX5L, PHF24,
PHYHIP, PIANP, PLEKHB1, PNMA8B, PPFIA4, PPP2R2C, PREPL, PRKAR1B, PRRT1, PRRT2, PSD, PTPN5, RAB3A, RAB6B, RAP1GAP, RAPGEF4, RASGRF1, RBFOX1, RBFOX3, RIMS3, RP5-1187M17.10, RPH3A, RUNDC3A, SCAMP5, SCN1B,
SCN2A, SCN2B, SEPTIN3, SEPTIN4, SEPTIN5, SLC12A5, SLC17A7, SLC1A2, SLC22A17, SLC25A23, SLC6A1, SLC6A17, SLC6A7, SLC8A2, SNAP25, SNAP91, SNCB, SNPH, SPTBN4, SRCIN1, STMN3, STX1A, STX1B, STXBP1, SULT4A1,
SV2A, SV2B, SYN1, SYN2, SYNGR1, SYNPR, SYP, SYT1, SYT11, TEF, THRA, TMEM130, TMEM151A, TMEM151B, TMEM59L, TMOD2, TPPP, TSPAN7, TUBB4A, UNC13A, UNC5A, VAMP2, VSNL1, YWHAH, ZNF365

Gene set: Benign familial infantile epilepsy
